Organism: Danio rerio
Source: FishEnrichr library GO Biological Process 2018
Set type: genes annotated to a Gene Ontology biological process

Genes (40):
bms1, bysl, chd7, ddx11, dis3, dis3l, dis3l2, dkc1, ebna1bp2, exosc4, exosc5, exosc6, exosc7, exosc8, exosc9, gar1, gnl3l, imp3, imp4, kdm2bb, mdn1, mrto4, nipbla, nipblb, nol6,
nol9, nop10, nucleolin, pih1d1, pih1d2, pop4, rad21a, rnaset2, rpf1, rps7, rrp1, rrp7a, wdr18, wdr36, wdr55

Set: rRNA metabolic process (GO:0016072)
